GO term: MLL1 complex
Species: Gallus gallus
Database: Gene Ontology annotations
Description: A protein complex that can methylate lysine-4 of histone H3. MLL1/MLL is the catalytic methyltransferase subunit, and the complex also contains the core components ASH2L, HCFC1/HCF1 WDR5 and RBBP5.
Identifier: GO:0071339
Parent terms: is a MLL1/2 complex
Aspect: cellular component
Evidence codes: IBA biological aspect of ancestor; IEA electronic annotation; ISS sequence or structural similarity

Genes annotated directly (4):
- A0A8V0X2U4: part of, IBA
- MAX (MYC associated factor X): part of, IEA; ISS
- MGA (MAX dimerization protein MGA): part of, IBA
- TEX10 (testis expressed 10): part of, IBA; IEA; ISS

Genes annotated directly: part of, IEA (12):
- A0A8V0X885
- ASH2L (ASH2 like histone lysine methyltransferase complex subunit)
- E2F6 (E2F transcription factor 6)
- HCFC2 (host cell factor C2)
- INO80C (INO80 complex subunit C)
- KANSL1 (KAT8 regulatory NSL complex subunit 1)
- KMT2A (lysine methyltransferase 2A)
- LAS1L (LAS1 like, ribosome biogenesis factor)
- MCRS1 (microspherule protein 1)
- TAF4 (TATA-box binding protein associated factor 4)
- TAF7 (TATA-box binding protein associated factor 7)
- TAF9 (TATA-box binding protein associated factor 9)
